GO term: subapical complex
Species: Sus scrofa
Database: Gene Ontology annotations
Description: The most apical region of the lateral plasma membrane of an invertebrate epithelial cell. The subapical complex lies above the zonula adherens and the septate junction, and is comparable to the position of the tight junction of vertebrate cells.
Identifier: GO:0035003
Parent terms: is a plasma membrane protein complex; part of apical junction complex
Aspect: cellular component
Evidence codes: IEA electronic annotation

Genes annotated directly: part of, IEA (5):
- MPDZ (multiple PDZ domain crumbs cell polarity complex component)
- CRB3 (crumbs cell polarity complex component 3)
- PATJ (PATJ crumbs cell polarity complex component)
- CRB2 (crumbs cell polarity complex component 2)
- CRB1 (crumbs cell polarity complex component 1)
